Organism: Mus musculus
Source: Alliance of Genome Resources disease annotations
Evidence codes: IEA electronic annotation; TAS traceable author statement

Associated genes (1):
- Bloc1s3 (biogenesis of lysosomal organelles complex-1, subunit 3): implicated, TAS (Bloc1s3<rp>) PMID:12445206 | implicated via orthology, IEA based on BLOC1S3 (Hsa)

Disease: Hermansky-Pudlak syndrome 8
A Hermansky-Pudlak syndrome that has material basis in homozygous mutation in the BLOC1S3 gene on chromosome 19q13.
Identifier: DOID:0060546
Synonyms: BLOC1S3-related condition; HPS8
Parent terms: is a Hermansky-Pudlak syndrome
